Organism: Homo sapiens
Source: Harmonizome dataset GO Biological Process Annotations 2023
Set type: biological process
Association: gene-biological process associations from curated gene annotations
Measurement: association by literature curation

Genes (33):
ABCA3, BAG6, BASP1, BMP4, CCDC39, CCDC40, CEBPA, CHD7, CHI3L1, DISP1, DNAAF1, FGF7, FGF9, FGFR2, FOXF1, GLI2, ITGA3, LOXL3, NKX2-1, NPHP3, PDPN, PHOX2B, POLR2D, PROX1, SHH,
SMCHD1, SPEF2, STRA6, TCF21, VEGFA, WNT7B, WT1, ZIC3

Gene list: respiratory system development
The progression of the respiratory system over time from its formation to its mature structure. The respiratory system carries out respiratory gaseous exchange. (Gene Ontology, GO_0060541)
Link: http://amigo.geneontology.org/amigo/term/GO_0060541
